Gene list: GOBP_POSITIVE_REGULATION_OF_SISTER_CHROMATID_COHESION
Species: Homo sapiens
Database: MSigDB 2026.2.Hs, GO biological process
Description: positive regulation of sister chromatid cohesion
Exact source: GO:0045876

Members (10):
BUB1 C11orf98 DDX11 FEN1 MACROH2A1 NSMCE2 RAD21 SLF1 SLF2 SMC5
